water transport (GO:0006833)
Rattus norvegicus, miEAA, GO Annotations indirect mature

microRNAs (6):
- rno-miR-30a-3p
- rno-miR-99a-5p
- rno-miR-223-3p
- rno-miR-100-5p
- rno-miR-383-5p
- rno-miR-99b-5p
